Organism: Homo sapiens
Source: Enrichr library lncHUB lncRNA Co-Expression
Set type: genes whose expression correlates most with the named gene across public RNA-seq samples
Resource: https://amp.pharm.mssm.edu/lnchub/

Genes (100):
ARPC5L, ASB6, ATG4D, AURKAIP1, BAX, BCL7C, BRICD5, C1orf35, CCDC12, CCDC124, CCDC137, CCHCR1, CCM2, CDK9, CDT1, CENPM, CFAP73, COMMD4, DNLZ, DOHH, DPH7, DPM2, DRAP1, DYNC2I2, E4F1,
EDF1, ELOF1, EMC9, ENDOG, ESS2, FAM50A, GADD45GIP1, GPATCH3, HDGFL2, HRAS, ILKAP, ISY1, JOSD2, KIF22, KRI1, LENG1, MAP2K2, MBD3, MED27, MIGA2, MIIP, MOB2, MRPL28, MZT2A, MZT2B,
NCAPH2, NELFB, NOC4L, NOL12, NOSIP, NR2C2AP, NSUN5, NT5C, NTMT1, NUDT1, P2RY11, PAXX, PIDD1, PMFBP1, PPCDC, PSMB7, PSMC3IP, PSMD9, PSMG3, PTTG1, PTTG2, RAD9A, RALY, RBM42, REEP4,
REXO4, RPL35, SAC3D1, SGF29, SIRT6, SIVA1, SNRPA, SPOUT1, SSNA1, SURF2, SWI5, TEDC1, TEDC2, THOC6, TMEM11, TMEM203, TMEM250, TRAF2, TRMT61A, TSR3, TSSC4, UBAC1, UQCC2, YJU2, ZMYND19

Set: LINC02846
